# GOBP_NUCLEAR_TRANSCRIBED_MRNA_CATABOLIC_PROCESS_NON_STOP_DECAY

Organism: Homo sapiens
Source: MSigDB 2026.2.Hs, GO biological process

nuclear-transcribed mRNA catabolic process, non-stop decay

Members (5):
SKIC2 EXOSC1 N4BP2 PELO ANGEL1

Exact source: GO:0070481
